Organism: Homo sapiens
Source: Enrichr library ProteomicsDB 2020
Set type: proteins with high abundance in a cell line or tissue by mass spectrometry
Resource: https://www.proteomicsdb.org/

Genes (261):
ACOT13, ACTBL2, ADAT1, AHDC1, AK2, ALCAM, ANTXR2, ANXA1, ANXA2, ARHGAP39, ARL6IP1, ARPC4, ASB6, ASPDH, ATL3, ATP2B3, ATP5F1A, ATP5F1B, ATP5F1C, ATP5MF, ATP5MG, ATP5PB, ATP5PO, BAK1, BARD1,
BCCIP, BCOR, BPNT2, C5orf15, C9orf43, CASZ1, CBFA2T2, CD320, CD44, CDC42, CFL1, CFL2, CHPF2, CLIC1, CNRIP1, COQ6, COX11, COX16, COX5A, COX5B, COX6C, COX7A2, COX8A, CS, CSNK2A1,
CSPP1, CUTA, CYB5B, CYC1, DAD1, DCAKD, DDOST, DDRGK1, DERL1, DIABLO, DLG5, DOLK, DOLPP1, DYNC2H1, EEF1D, EEF1G, EIF1, EIF4A1, EMC2, EMC3, EMG1, EMP3, EPC1, EVI5, EXTL2,
FAAP100, FAHD1, FAR1, FBXO11, FCER1G, FDX1, FERMT3, FGF2, FKBP11, FRMD4A, FXN, G3BP1, GAPDH, GATC, GLIPR1, GLO1, GLRX5, GOLT1B, GOSR2, GPX8, GRPEL1, GTF2IRD1, GXYLT1, HIGD2A, HNRNPK,
HSPA13, HSPD1, HSPE1, IKBIP, IL13RA2, ITGA3, ITGA5, ITGB1, ITGB8, KDELR3, KDM6A, KLHL11, LARP6, LATS1, LDHA, LDHB, LGALS1, LMTK2, LRRC59, LSM3, LYRM2, LYST, MAGEA1, MAGEB2, MAGOHB,
MANSC1, MCL1, MED10, METTL1, MMGT1, MPP2, MRPL44, MSRB3, MT-ATP6, MT-CO2, NACA, NAP1L1, NARF, NCLN, NCS1, NDEL1, NDUFA11, NDUFA13, NDUFA5, NDUFAF5, NDUFS3, NME2, NUDT21, OSTC, PAFAH1B2,
PBLD, PDIA6, PDZD11, PEX13, PEX16, PHB1, PHB2, PHF12, PHF21A, PLEK2, PLP2, PLXNA2, POLDIP2, POLI, POLR3H, POP1, PPIB, PPP1R14B, PRDX3, PROCR, PSME3, PTBP1, PTGES2, QSOX2, RAB10,
RAB14, RAB1B, RAB21, RAB23, RAB2A, RAB5C, RAB7A, RAN, RBFA, REEP5, REST, REXO2, RGL2, RIN1, RMDN1, RPN1, RPN2, RPSA, RRAS, RTN4, RYR1, SEC11A, SENP6, SERPINB7, SERPINH1,
SET, SFXN4, SHMT2, SIGMAR1, SIK2, SIL1, SLC25A24, SLC25A3, SLC25A32, SLC25A6, SNX14, SPRYD4, SREBF2, SRPRB, SSR1, SSR4, STARD13, STEAP3, SYNJ2BP, TAF11, TBC1D8B, TBX3, TCHH, TIMM17A, TIMM50,
TIMM8A, TMED9, TMEM109, TMEM14C, TMEM223, TMEM33, TMEM41B, TMEM43, TMPO, TMX1, TMX3, TNRC18, TNRC6C, TOMM20, TOMM22, TOMM40, TOMM6, TOMM7, TPCN1, TRERF1, TRIM4, TRMT2B, TSPAN4, TTC21B, TTL,
TUFM, UBE2V1, UPP1, UQCR11, UQCRH, USP40, VDAC1, VDAC2, VIM, VMA21, ZBTB2

Gene list: Melanoma LOX-IMVI BTO:0004151 P001390
